Organism: Candida dubliniensis CD36
Source: Gene Ontology annotations
Aspect: cellular component
Evidence codes: IEA electronic annotation

Genes annotated directly (1):
- CD36_15810 (uncharacterized protein): located in, IEA

GO term: late endosome membrane
The lipid bilayer surrounding a late endosome.
Identifier: GO:0031902
Parent terms: is a endosome membrane; part of late endosome
